# cll/sll

Organism: Homo sapiens
Source: Harmonizome dataset DISEASES Text-mining Gene-Disease Association Evidence Scores
Set type: disease
Association: gene-disease associations from automated text-mining of biomedical literature
Measurement: association by text-mining

A chronic lymphocytic leukemia that is characterized by the presence of immature lymphocytes in the blood and bone marrow and/or in the lymph nodes. (Human Disease Ontology, DOID_6354)

Genes (73):
- SLC35B2 (solute carrier family 35 member B2)
- CD5 (CD5 molecule)
- C1RL (complement C1r subcomponent like)
- CCND1 (cyclin D1)
- GNGT2 (G protein subunit gamma transducin 2)
- CD38 (CD38 molecule)
- PAX5 (paired box 5)
- PTPRJ (protein tyrosine phosphatase receptor type J)
- IGH (immunoglobulin heavy locus)
- IGHV4-39 (immunoglobulin heavy variable 4-39)
- PAX2 (paired box 2)
- SP140 (SP140 nuclear body protein)
- IRF4 (interferon regulatory factor 4)
- CD19 (CD19 molecule)
- ITGAE (integrin subunit alpha E)
- DACT3 (dishevelled binding antagonist of beta catenin 3)
- CT45A1 (cancer/testis antigen family 45 member A1)
- IL3RA (interleukin 3 receptor subunit alpha)
- CD7 (CD7 molecule)
- BCL6 (BCL6 transcription repressor)
- FUT4 (fucosyltransferase 4)
- CD22 (CD22 molecule)
- BCL3 (BCL3 transcription coactivator)
- MNDA (myeloid cell nuclear differentiation antigen)
- CXCR5 (C-X-C motif chemokine receptor 5)
- IGHV5-51 (immunoglobulin heavy variable 5-51)
- BCL10 (BCL10 immune signaling adaptor)
- MSH5 (mutS homolog 5)
- BTLA (B and T lymphocyte associated)
- GNG8 (G protein subunit gamma 8)
- LSP1 (lymphocyte specific protein 1)
- TP53 (tumor protein p53)
- CXCL13 (C-X-C motif chemokine ligand 13)
- SOX11 (SRY-box transcription factor 11)
- ATM (ATM serine/threonine kinase)
- PRDM1 (PR/SET domain 1)
- TNFRSF13C (TNF receptor superfamily member 13C)
- CD33 (CD33 molecule)
- BCL11A (BCL11 transcription factor A)
- PPARGC1B (PPARG coactivator 1 beta)
- CDR2 (cerebellar degeneration related protein 2)
- CD200 (CD200 molecule)
- CD27 (CD27 molecule)
- MSMB (microseminoprotein beta)
- TNFSF13B (TNF superfamily member 13b)
- CDR1 (cerebellar degeneration related 1)
- COLQ (collagen like tail subunit of asymmetric acetylcholinesterase)
- TRAF3 (TNF receptor associated factor 3)
- TNFRSF14 (TNF receptor superfamily member 14)
- PMS1 (PMS1 homolog 1, mismatch repair system component)
- GLI3 (GLI family zinc finger 3)
- CD79B (CD79b molecule)
- LCK (LCK proto-oncogene, Src family tyrosine kinase)
- MSH3 (mutS homolog 3)
- CDKN2A (cyclin dependent kinase inhibitor 2A)
- LEF1 (lymphoid enhancer binding factor 1)
- FSCN3 (fascin actin-bundling protein 3)
- GLI2 (GLI family zinc finger 2)
- ASXL1 (ASXL transcriptional regulator 1)
- GAPDH (glyceraldehyde-3-phosphate dehydrogenase)
- NOTCH2 (notch receptor 2)
- FSCN2 (fascin actin-bundling protein 2, retinal)
- NOTCH2NLA (notch 2 N-terminal like A)
- B2M (beta-2-microglobulin)
- IARS1 (isoleucyl-tRNA synthetase 1)
- CXCR2 (C-X-C motif chemokine receptor 2)
- TET2 (tet methylcytosine dioxygenase 2)
- AICDA (activation induced cytidine deaminase)
- FADD (Fas associated via death domain)
- CD34 (CD34 molecule)
- BCL2 (BCL2 apoptosis regulator)
- ALK (ALK receptor tyrosine kinase)
- FSCN1 (fascin actin-bundling protein 1)
